Organism: Rattus norvegicus
Source: miEAA, GO Annotations indirect mature

microRNAs (17):
- rno-miR-7b
- rno-miR-138-5p
- rno-miR-18a-5p
- rno-miR-93-5p
- rno-miR-34a-5p
- rno-miR-290
- rno-miR-433-3p
- rno-let-7a-5p
- rno-miR-9a-5p
- rno-miR-181a-5p
- rno-miR-206-3p
- rno-miR-140-5p
- rno-miR-200a-3p
- rno-miR-135a-5p
- rno-miR-146a-5p
- rno-miR-7a-5p
- rno-miR-146b-5p

microRNA set: euchromatin (GO:0000791)
